Phenotype: Obesity
Species: Homo sapiens
Database: Human Phenotype Ontology gene annotations
Description: Accumulation of substantial excess body fat.
Identifier: HP:0001513
Synonyms: Having too much body fat
Parent terms: is a Increased body weight
Child terms with annotated genes: Truncal obesity (86); Abdominal obesity (34); Class III obesity (11)

Genes with this phenotype in their diseases (322):
- ABCB4: Low phospholipid-associated cholelithiasis (ORPHA:69663, occasional)
- ABCC8: MODY (ORPHA:552, very rare)
- ABHD5: Neutral lipid storage disease with ichthyosis (ORPHA:98907)
- ACADVL (acyl-CoA dehydrogenase very long chain): Very long chain acyl-CoA dehydrogenase deficiency (ORPHA:26793, very rare)
- ACBD6: neurodevelopmental disorder with progressive movement abnormalities (OMIM:620785, 6/45)
- ADCY3: body mass index quantitative trait locus 19 (OMIM:617885, 4/4)
- ADNP: ADNP-related multiple congenital anomalies - intellectual disability - autism spectrum disorder (OMIM:615873, 1/10)
- ADRB3: inherited obesity (OMIM:601665)
- AFF4: cognitive impairment - coarse facies - heart defects - obesity - pulmonary involvement - short stature - skeletal dysplasia syndrome (OMIM:616368, 3/3); Cognitive impairment-coarse facies-heart defects-obesity-pulmonary involvement-short stature-skeletal dysplasia syndrome (ORPHA:444077, very frequent)
- AGRP: inherited obesity (OMIM:601665)
- AIP (AHR interacting HSP90 co-chaperone): ACTH-secreting pituitary adenoma (OMIM:219090)
- AKT1: Meningioma (ORPHA:2495, occasional)
- AKT2: hypoinsulinemic hypoglycemia and body hemihypertrophy (OMIM:240900, 1/3)
- ALB: Congenital analbuminemia (ORPHA:86816, occasional)
- ALMS1: Alstrom syndrome (OMIM:203800, 1/1); Alström syndrome (ORPHA:64, very frequent)
- ANOS1: Kallmann syndrome (ORPHA:478, occasional)
- AP1S3: Generalized pustular psoriasis (ORPHA:247353, occasional)
- APOE: Dysbetalipoproteinemia (ORPHA:412, frequent)
- APPL1 (adaptor protein, phosphotyrosine interacting with PH domain and leucine zipper 1): MODY (ORPHA:552, very rare)
- ARL13B (ARF like GTPase 13B): Joubert syndrome 8 (OMIM:612291, 1/1)
- ARL6: Bardet-Biedl syndrome 1 (OMIM:209900, 11/12); Bardet-Biedl syndrome (ORPHA:110, very frequent); Bardet-Biedl syndrome 3 (OMIM:600151, 23/31)
- ARNT2: Webb-Dattani syndrome (OMIM:615926, 4/6); Septo-optic dysplasia spectrum (ORPHA:3157, occasional)
- ARVCF (ARVCF delta catenin family member): 22q11.2 deletion syndrome (ORPHA:567, occasional)
- ATP10A (ATPase phospholipid transporting 10A (putative)): Angelman syndrome due to imprinting defect in 15q11-q13 (ORPHA:411515, frequent)
- ATP6AP2 (ATPase H+ transporting accessory protein 2): X-linked intellectual disability, Hedera type (ORPHA:93952, occasional)
- ATRX: intellectual disability-hypotonic facies syndrome, X-linked, 1 (OMIM:309580, occasional)
- BAP1: Meningioma (ORPHA:2495, occasional)
- BAZ1B: Williams syndrome (ORPHA:904, frequent)
- BBIP1: Bardet-Biedl syndrome (ORPHA:110, very frequent); Bardet-Biedl syndrome 18 (OMIM:615995, 1/1)
- BBS1 (Bardet-Biedl syndrome 1): Bardet-Biedl syndrome 1 (OMIM:209900, 11/12); Bardet-Biedl syndrome (ORPHA:110, very frequent)
- BBS10: Bardet-Biedl syndrome (ORPHA:110, very frequent); Bardet-Biedl syndrome 10 (OMIM:615987, 1/1)
- BBS12: Bardet-Biedl syndrome (ORPHA:110, very frequent); Bardet-Biedl syndrome 12 (OMIM:615989, 1/3)
- BBS2: retinitis pigmentosa 74 (OMIM:616562, 1/9); Bardet-Biedl syndrome (ORPHA:110, very frequent); Bardet-Biedl syndrome 2 (OMIM:615981, 14/14)
- BBS4: Bardet-Biedl syndrome (ORPHA:110, very frequent); Bardet-Biedl syndrome 4 (OMIM:615982)
- BBS5: Bardet-Biedl syndrome (ORPHA:110, very frequent); Bardet-Biedl syndrome 5 (OMIM:615983, 7/7)
- BBS7: Bardet-Biedl syndrome (ORPHA:110, very frequent); Bardet-Biedl syndrome 7 (OMIM:615984, 11/11)
- BBS9: Bardet-Biedl syndrome (ORPHA:110, very frequent); Bardet-Biedl syndrome 9 (OMIM:615986, 3/5)
- BDNF: WAGR syndrome (ORPHA:893, occasional)
- BLK: MODY (ORPHA:552, very rare); maturity-onset diabetes of the young type 11 (OMIM:613375)
- BRAF: Craniopharyngioma (ORPHA:54595, frequent)
- BUD23 (BUD23 rRNA methyltransferase and ribosome maturation factor): Williams syndrome (ORPHA:904, frequent)
- CACHD1: Davis-Wells syndrome (OMIM:621566, 1/1)
- CACNA1S: Thyrotoxic periodic paralysis (ORPHA:79102, very frequent)
- CANT1: Desbuquois dysplasia 1 (OMIM:251450, 4/4)
- CARTPT: inherited obesity (OMIM:601665)
- CASZ1: 1p36 deletion syndrome (ORPHA:1606, occasional)
- CCDC141: Kallmann syndrome (ORPHA:478, occasional)
- CCDC28B: Bardet-Biedl syndrome 1 (OMIM:209900, 11/12)
- CEL: MODY (ORPHA:552, very rare)
- CELA2A: abdominal obesity-metabolic syndrome 4 (OMIM:618620)
- CEP164: nephronophthisis 15 (OMIM:614845, 1/7)
- CEP19 (centrosomal protein 19): obesity due to CEP19 deficiency (OMIM:615703, 10/11); Bardet-Biedl syndrome (ORPHA:110, very frequent)
- CEP290: Bardet-Biedl syndrome (ORPHA:110, very frequent); Bardet-Biedl syndrome 14 (OMIM:615991, 1/1)
- CFAP418: Bardet-Biedl syndrome (ORPHA:110, very frequent); bardet-biedl syndrome 21 (OMIM:617406)
- CHD7: Kallmann syndrome (ORPHA:478, occasional)
- CHD8: 14q11.2 microduplication syndrome (ORPHA:261229, frequent)
- CLIP2: Williams syndrome (ORPHA:904, frequent)
- CNTNAP2: cortical dysplasia-focal epilepsy syndrome (OMIM:610042, 1/1); CNTNAP2-related developmental and epileptic encephalopathy (ORPHA:163681, occasional)
- COA3: mitochondrial complex IV deficiency, nuclear type 14 (OMIM:619058, 1/1)
- COL10A1: Metaphyseal chondrodysplasia, Schmid type (ORPHA:174, occasional)
- COMT: 22q11.2 deletion syndrome (ORPHA:567, occasional)
- COPB1: Baralle-Macken syndrome (OMIM:619255, 2/6)
- CPE: BDV syndrome (OMIM:619326, 3/4)
- CREBBP (CREB binding lysine acetyltransferase): Rubinstein-Taybi syndrome due to 16p13.3 microdeletion (ORPHA:353281, frequent); Rubinstein-Taybi syndrome due to CREBBP mutations (ORPHA:353277, frequent)
- CTNNB1: Craniopharyngioma (ORPHA:54595, frequent)
- CTSH: Narcolepsy type 1 (ORPHA:2073, occasional)
- CUL4B: X-linked intellectual disability, Cabezas type (ORPHA:85293, frequent)
- CYP19A1: Aromatase deficiency (ORPHA:91, very frequent)
- CYP7A1: Hypercholesterolemia due to cholesterol 7alpha-hydroxylase deficiency (ORPHA:209902, frequent)
- DCC: Kallmann syndrome (ORPHA:478, occasional)
- DDB1: White-Kernohan syndrome (OMIM:619426, 2/8)
- DDX6: intellectual developmental disorder with impaired language and dysmorphic facies (OMIM:618653, 2/4)
- DLK1: Temple syndrome due to paternal 14q32.2 hypomethylation (ORPHA:254531, frequent); Temple syndrome due to paternal 14q32.2 microdeletion (ORPHA:254525, occasional); Temple syndrome due to maternal uniparental disomy of chromosome 14 (ORPHA:96184, frequent)
- DMPK: Congenital-onset Steinert myotonic dystrophy (ORPHA:589821, very rare)
- DNAJC30: Williams syndrome (ORPHA:904, frequent)
- DNMT3A: Tatton-Brown-Rahman syndrome (ORPHA:404443, frequent)
- DPYD: 1p21.3 microdeletion syndrome (ORPHA:293948, very frequent)
- DUSP6: Kallmann syndrome (ORPHA:478, occasional)
- DYNC2I2: short-rib thoracic dysplasia 11 with or without polydactyly (OMIM:615633, occasional)
- EHMT1: Kleefstra syndrome 1 (OMIM:610253, 13/109); Kleefstra syndrome due to 9q34 microdeletion (ORPHA:96147, frequent)
- EIF2S3: MEHMO syndrome (ORPHA:85282, very frequent); MEHMO syndrome (OMIM:300148, 8/10)
- EIF4H: Williams syndrome (ORPHA:904, frequent)
- ELN: Williams syndrome (ORPHA:904, frequent); Williams-Beuren syndrome (OMIM:194050, frequent)
- EMD: X-linked Emery-Dreifuss muscular dystrophy (ORPHA:98863, occasional)
- EMX2 (empty spiracles homeobox 2): Kallmann syndrome (ORPHA:478, occasional)
- ENPP1: inherited obesity (OMIM:601665)
- EP300 (EP300 lysine acetyltransferase): Rubinstein-Taybi syndrome due to EP300 haploinsufficiency (ORPHA:353284, frequent)
- ERBB2: Adenocarcinoma of the oesophagus and oesophagogastric junction (ORPHA:99976, very frequent)
- ERMARD: 6q terminal deletion syndrome (ORPHA:75857, occasional)
- EXOC6B: spondyloepimetaphyseal dysplasia with joint laxity, type 3 (OMIM:618395, very rare)
- FBXO11: intellectual developmental disorder with dysmorphic facies and behavioral abnormalities (OMIM:618089, 5/20)
- FEZF1: Kallmann syndrome (ORPHA:478, occasional)
- FGD1: Aarskog-Scott syndrome, X-linked (OMIM:305400, 4/11)
- FGF17: Kallmann syndrome (ORPHA:478, occasional)
- FGF8: Kallmann syndrome (ORPHA:478, occasional)
- FGFR1: Kallmann syndrome (ORPHA:478, occasional); Septo-optic dysplasia spectrum (ORPHA:3157, occasional)
- FGFR3: Achondroplasia (ORPHA:15, occasional)
- FHL1: X-linked Emery-Dreifuss muscular dystrophy (ORPHA:98863, occasional)
- FKBP6: Williams syndrome (ORPHA:904, frequent)
- FLRT3: Kallmann syndrome (ORPHA:478, occasional)
- FOXP1: intellectual disability-severe speech delay-mild dysmorphism syndrome (OMIM:613670, occasional)
- FTO: (OMIM:612460)
- FXR1: myopathy, congenital, with respiratory insufficiency and bone fractures (OMIM:618822, 1/3)
- GABRA3: Thyrotoxic periodic paralysis (ORPHA:79102, very frequent)
- GABRD: 1p36 deletion syndrome (ORPHA:1606, occasional)
- GATA4: 8p23.1 microdeletion syndrome (ORPHA:251071, occasional)
- GCK: MODY (ORPHA:552, very rare)
- GHRL: inherited obesity (OMIM:601665)
- GNAI1 (G protein subunit alpha i1): neurodevelopmental disorder with hypotonia, impaired speech, and behavioral abnormalities (OMIM:619854, 7/24)
- GNAS: pseudohypoparathyroidism type 1B (OMIM:603233, occasional); pseudopseudohypoparathyroidism (OMIM:612463); pseudohypoparathyroidism type 1C (OMIM:612462, 4/6); 4 more
- GNAS-AS1: pseudohypoparathyroidism type 1B (OMIM:603233, occasional)
- GP1BB: 22q11.2 deletion syndrome (ORPHA:567, occasional)
- GTF2I: Williams syndrome (ORPHA:904, frequent)
- GTF2IRD1: Williams syndrome (ORPHA:904, frequent)
- GTF2IRD2: Williams syndrome (ORPHA:904, frequent)
- H6PD: cortisone reductase deficiency 1 (OMIM:604931)
- HACE1: Spastic paraplegia-severe developmental delay-epilepsy syndrome (ORPHA:464282, occasional); spastic paraplegia-severe developmental delay-epilepsy syndrome (OMIM:616756, occasional)
- HCRT: Narcolepsy type 1 (ORPHA:2073, occasional)
- HDAC4: 2q37 microdeletion syndrome (ORPHA:1001, frequent); 2q37 microdeletion syndrome (OMIM:600430, 5/7)
- HEATR3: Diamond-Blackfan anemia 21 (OMIM:620072, 4/6)
- HECTD4 (HECT domain E3 ubiquitin protein ligase 4): neurodevelopmental disorder with seizures, spasticity, and complete or partial agenesis of the corpus callosum (OMIM:620250, 1/7)
- HERC2: Prader-Willi syndrome (OMIM:176270, 85/180)
- HESX1: Kallmann syndrome (ORPHA:478, occasional); Septo-optic dysplasia spectrum (ORPHA:3157, occasional)
- HIRA: 22q11.2 deletion syndrome (ORPHA:567, occasional)
- HLA-DQB1 (major histocompatibility complex, class II, DQ beta 1): Narcolepsy type 1 (ORPHA:2073, occasional)
- HLA-DRB1: Narcolepsy type 1 (ORPHA:2073, occasional)
- HNF1A: MODY (ORPHA:552, very rare)
- HNF4A: MODY (ORPHA:552, very rare)
- HS6ST1: Kallmann syndrome (ORPHA:478, occasional)
- HSD11B1: cortisone reductase deficiency 2 (OMIM:614662, 1/2)
- HSPG2: 1p36 deletion syndrome (ORPHA:1606, occasional)
- IER3IP1: microcephaly, epilepsy, and diabetes syndrome 1 (OMIM:614231, 1/2)
- IFT140: Cranioectodermal dysplasia 5 (OMIM:621180, 1/1)
- IFT172: Bardet-Biedl syndrome (ORPHA:110, very frequent); short-rib thoracic dysplasia 10 with or without polydactyly (OMIM:615630, occasional); Bardet-Biedl syndrome 20 (OMIM:619471, 5/5)
- IFT27: Bardet-Biedl syndrome (ORPHA:110, very frequent); Bardet-Biedl syndrome 19 (OMIM:615996, 24/24)
- IFT54: Senior-Loken syndrome 9 (OMIM:616629, 4/8)
- IFT74 (intraflagellar transport 74): Bardet-Biedl syndrome (ORPHA:110, very frequent); Bardet-Biedl syndrome 22 (OMIM:617119, 1/1)
- IL17RD (interleukin 17 receptor D): Kallmann syndrome (ORPHA:478, occasional)
- IL36RN: Generalized pustular psoriasis (ORPHA:247353, occasional)
- INS: MODY (ORPHA:552, very rare)
- IQSEC2: Microduplication Xp11.22p11.23 syndrome (ORPHA:217377, frequent)
- JMJD1C: 22q11.2 deletion syndrome (ORPHA:567, occasional)
- KCNAB2: 1p36 deletion syndrome (ORPHA:1606, occasional)
- KCNJ11: MODY (ORPHA:552, very rare)
- KCNJ18: Thyrotoxic periodic paralysis (ORPHA:79102, very frequent)
- KDM6A: Kabuki syndrome (ORPHA:2322, occasional); Kabuki syndrome 1 (OMIM:147920, 1/1)
- KIDINS220: Spastic paraplegia-intellectual disability-nystagmus-obesity syndrome (ORPHA:521390, frequent); spastic paraplegia, intellectual disability, nystagmus, and obesity (OMIM:617296, 3/4)
- KLF11: MODY (ORPHA:552, very rare)
- KMT2D: Kabuki syndrome (ORPHA:2322, occasional); Kabuki syndrome 1 (OMIM:147920, 1/1)
- LARS2: Perrault syndrome 4 (OMIM:615300, 1/17)
- LAS1L: Wilson-Turner syndrome (OMIM:309585, 12/14)
- LEP: obesity due to congenital leptin deficiency (OMIM:614962, 2/2); Obesity due to congenital leptin deficiency (ORPHA:66628, obligate)
- LEPR: obesity due to leptin receptor gene deficiency (OMIM:614963, 3/3); Obesity due to leptin receptor gene deficiency (ORPHA:179494, obligate)
- LIMK1: Williams syndrome (ORPHA:904, frequent)
- LMNA: Autosomal recessive Emery-Dreifuss muscular dystrophy (ORPHA:98855, occasional); Autosomal dominant Emery-Dreifuss muscular dystrophy (ORPHA:98853, occasional); familial partial lipodystrophy, Dunnigan type (OMIM:151660, 21/103)
- LRRC7: autosomal dominant intellectual developmental disorder 77 (OMIM:621415, 2/2)
- LUZP1 (leucine zipper protein 1): 1p36 deletion syndrome (ORPHA:1606, occasional)
- LZTFL1: Bardet-Biedl syndrome (ORPHA:110, very frequent); Bardet-Biedl syndrome 17 (OMIM:615994, 2/2)
- MAGEL2: Prader-Willi syndrome due to maternal uniparental disomy of chromosome 15 (ORPHA:98754, very frequent); Prader-Willi syndrome (OMIM:176270, 85/180); Prader-Willi syndrome due to paternal deletion of 15q11q13 type 2 (ORPHA:177904, very frequent); 3 more
- MAN1B1 (mannosidase alpha class 1B member 1): Rafiq syndrome (OMIM:614202, 2/12)
- MC3R (melanocortin 3 receptor): body mass index quantitative trait locus 9 (OMIM:602025)
- MC4R (melanocortin 4 receptor): (OMIM:618406); Obesity due to melanocortin 4 receptor deficiency (ORPHA:71529, obligate)
- MCM3AP: peripheral neuropathy, autosomal recessive, with or without impaired intellectual development (OMIM:618124, 2/9)
- MECP2: X-linked intellectual disability-psychosis-macroorchidism syndrome (OMIM:300055, 1/5); X-linked intellectual disability-psychosis-macroorchidism syndrome (ORPHA:3077, occasional)
- MEF2A (myocyte enhancer factor 2A): coronary artery disease, autosomal dominant, 1 (OMIM:608320, 1/13)
- MEG3: Temple syndrome due to paternal 14q32.2 hypomethylation (ORPHA:254531, frequent); Temple syndrome due to paternal 14q32.2 microdeletion (ORPHA:254525, occasional); Temple syndrome due to maternal uniparental disomy of chromosome 14 (ORPHA:96184, frequent)
- MEGF8: MEGF8-related Carpenter syndrome (OMIM:614976); Carpenter syndrome (ORPHA:65759, very frequent)
- METTL27: Williams syndrome (ORPHA:904, frequent)
- MIA3: odontochondrodysplasia 2 with hearing loss and diabetes (OMIM:619269, 4/4)
- MKKS: Bardet-Biedl syndrome (ORPHA:110, very frequent); Bardet-Biedl syndrome 6 (OMIM:605231, 7/7)
- MKRN3: Prader-Willi syndrome (OMIM:176270, 85/180)
- MKRN3-AS1: Prader-Willi syndrome (OMIM:176270, 85/180)
- MKS1 (MKS transition zone complex subunit 1): Bardet-Biedl syndrome (ORPHA:110, very frequent); Bardet-Biedl syndrome 13 (OMIM:615990, 8/8)
- MLXIPL: Williams-Beuren syndrome (OMIM:194050, frequent)
- MMP23B: 1p36 deletion syndrome (ORPHA:1606, occasional)
- MOG: Narcolepsy type 1 (ORPHA:2073, occasional); narcolepsy 7 (OMIM:614250, 5/6)
- MRAP2: (OMIM:615457)
- MSL2: Karayol-Borroto-Haghshenas neurodevelopmental syndrome (OMIM:620985, 1/1)
- MTFMT: combined oxidative phosphorylation defect type 15 (OMIM:614947, occasional)
- MYT1L: intellectual developmental disorder, autosomal dominant 39 (OMIM:616521, 7/12); MYT1L-related developmental delay-intellectual disability-obesity syndrome (ORPHA:647799, frequent)
- NCF1: Williams syndrome (ORPHA:904, frequent)
- NDN: Prader-Willi syndrome due to maternal uniparental disomy of chromosome 15 (ORPHA:98754, very frequent); Prader-Willi syndrome due to paternal deletion of 15q11q13 type 2 (ORPHA:177904, very frequent); Prader-Willi syndrome due to paternal deletion of 15q11q13 type 1 (ORPHA:177901, very frequent); 1 more
- NDNF: Kallmann syndrome (ORPHA:478, occasional)
- NEUROD1: MODY (ORPHA:552, very rare)
- NF2 (NF2, moesin-ezrin-radixin like (MERLIN) tumor suppressor): Meningioma (ORPHA:2495, occasional)
- NHLH2: hypogonadotropic hypogonadism 27 without anosmia (OMIM:619755, 1/1)
- NIN: Microcephalic primordial dwarfism, Dauber type (ORPHA:319675, frequent)
- NOTCH3: autosomal recessive cerebral arteriopathy with subcortical infarcts and leukoencephalopathy 1 (OMIM:621295, 1/1)
- NPAP1 (nuclear pore associated protein 1): Prader-Willi syndrome (OMIM:176270, 85/180)
- NPHP1: Bardet-Biedl syndrome (ORPHA:110, very frequent)
- NR0B2 (nuclear receptor subfamily 0 group B member 2): inherited obesity (OMIM:601665)
- NTRK2 (neurotrophic receptor tyrosine kinase 2): obesity, hyperphagia, and developmental delay (OMIM:613886, 1/1)
- OCA2: Prader-Willi syndrome due to maternal uniparental disomy of chromosome 15 (ORPHA:98754, very frequent); Angelman syndrome due to maternal 15q11q13 deletion (ORPHA:98794, frequent); Prader-Willi syndrome due to paternal deletion of 15q11q13 type 2 (ORPHA:177904, very frequent); 1 more
- OFD1: Simpson-Golabi-Behmel syndrome type 2 (OMIM:300209, 1/3); Joubert syndrome 10 (OMIM:300804, 1/9)
- OTX2: Septo-optic dysplasia spectrum (ORPHA:3157, occasional)
- P2RY11: Narcolepsy type 1 (ORPHA:2073, occasional)
- P4HTM: HIDEA syndrome (ORPHA:436141, very frequent)
- PAX4: MODY (ORPHA:552, very rare)
- PAX6: WAGR syndrome (OMIM:194072, 4/20); WAGR syndrome (ORPHA:893, occasional)
- PCSK1: obesity due to prohormone convertase I deficiency (OMIM:600955, 1/1); Obesity due to prohormone convertase I deficiency (ORPHA:71528, obligate)
- PDE4D: acrodysostosis 2 with or without hormone resistance (OMIM:614613); PDE4D haploinsufficiency syndrome (ORPHA:439822, occasional)
- PDGFB: Meningioma (ORPHA:2495, occasional)
- PDPN: 1p36 deletion syndrome (ORPHA:1606, occasional)
- PDSS1: deafness-encephaloneuropathy-obesity-valvulopathy syndrome (OMIM:614651, 2/2)
- PDX1: MODY (ORPHA:552, very rare)
- PGM2L1: neurodevelopmental disorder with hypotonia, dysmorphic facies, and skin abnormalities (OMIM:620191, 3/4)
- PHF21A (PHD finger protein 21A): intellectual developmental disorder with behavioral abnormalities and craniofacial dysmorphism with or without seizures (OMIM:618725, 4/7)
- PHF6: Borjeson-Forssman-Lehmann syndrome (OMIM:301900)
- PHIP: PHIP-related behavioral problems-intellectual disability-obesity-dysmorphic features syndrome (OMIM:617991, 3/3)
- PIGT: Intellectual disability-seizures-hypophosphatasia-ophthalmic-skeletal anomalies syndrome (ORPHA:369837, occasional)
- PIK3CA: Meningioma (ORPHA:2495, occasional)
- PKDCC: rhizomelic limb shortening with dysmorphic features (OMIM:618821, 1/2)
- PNKP: Ataxia-oculomotor apraxia type 4 (ORPHA:459033, frequent); ataxia - oculomotor apraxia type 4 (OMIM:616267, 4/11)
- PNPLA2: Neutral lipid storage disease with myopathy (ORPHA:98908)
- PNPLA6: Laurence-Moon syndrome (ORPHA:2377, very frequent); Laurence-Moon syndrome (OMIM:245800, 1/4)
- POGZ: White-Sutton syndrome (ORPHA:468678, frequent); intellectual disability-microcephaly-strabismus-behavioral abnormalities syndrome (OMIM:616364, 12/26)
- POMC: Obesity due to pro-opiomelanocortin deficiency (ORPHA:71526, obligate); obesity due to pro-opiomelanocortin deficiency (OMIM:609734, 2/2); inherited obesity (OMIM:601665)
- POU3F4: Xq21 microdeletion syndrome (ORPHA:1435, frequent)
- PPARG: inherited obesity (OMIM:601665)
- PRDM16: 1p36 deletion syndrome (ORPHA:1606, occasional)
- PRKAR1B: Marbach-Schaaf neurodevelopmental syndrome (OMIM:619680, 1/6)
- PRKCZ: 1p36 deletion syndrome (ORPHA:1606, occasional)
- PRMT7: Short stature-brachydactyly-obesity-global developmental delay syndrome (ORPHA:464288, frequent); short stature-brachydactyly-obesity-global developmental delay syndrome (OMIM:617157, 4/6)
- PROK2: Kallmann syndrome (ORPHA:478, occasional); hypogonadotropic hypogonadism 4 with or without anosmia (OMIM:610628, occasional)
- PROKR2: Kallmann syndrome (ORPHA:478, occasional); Septo-optic dysplasia spectrum (ORPHA:3157, occasional)
- PRORP: combined oxidative phosphorylation deficiency 54 (OMIM:619737, 1/8)
- PSMD12: Stankiewicz-Isidor syndrome (OMIM:617516, 4/4)
- PTBP1: STAD syndrome (OMIM:621495, 1/1)
- PTEN: macrocephaly-autism syndrome (OMIM:605309)
- PWAR1: Prader-Willi syndrome (OMIM:176270, 85/180)
- PWRN1: Prader-Willi syndrome (OMIM:176270, 85/180)
- RAB23: Carpenter syndrome (ORPHA:65759, very frequent); RAB23-related Carpenter syndrome (OMIM:201000)
- RAI1: Smith-Magenis syndrome (ORPHA:819, very frequent)
- RAP1B (RAP1B, member of RAS oncogene family): thrombocytopenia 11 with multiple congenital anomalies and dysmorphic facies (OMIM:620654, 1/1)
- RBMX: intellectual developmental disorder, X-linked, syndromic, Shashi type (OMIM:300238, 7/7); X-linked intellectual disability, Shashi type (ORPHA:85286, very frequent)
- RERE: 1p36 deletion syndrome (ORPHA:1606, occasional)
- RFC2: Williams syndrome (ORPHA:904, frequent)
- RFC4: Morimoto-Ryu-Malicdan neuromuscular syndrome (OMIM:621010, 1/1)
- RPS6KA3: Symptomatic form of Coffin-Lowry syndrome in female carriers (ORPHA:276630, occasional)
- RREB1: 22q11.2 deletion syndrome (ORPHA:567, occasional)
- RTL1: Temple syndrome due to paternal 14q32.2 hypomethylation (ORPHA:254531, frequent); Temple syndrome due to paternal 14q32.2 microdeletion (ORPHA:254525, occasional); Temple syndrome due to maternal uniparental disomy of chromosome 14 (ORPHA:96184, frequent)
- SATB1: KOHLSCHUTTER-TONZ SYNDROME-LIKE (OMIM:619229, 3/25)
- SCAF4: Fliedner-Zweier syndrome (OMIM:620511, 2/10)
- SCAPER (S-phase cyclin A associated protein in the ER): Bardet-Biedl syndrome (ORPHA:110, very frequent)
- SCLT1: Bardet-Biedl syndrome (ORPHA:110, very frequent)
- SDC3: inherited obesity (OMIM:601665)
- SDCCAG8: Bardet-Biedl syndrome (ORPHA:110, very frequent); Bardet-Biedl syndrome 16 (OMIM:615993, 2/2)
- SEC24C: 22q11.2 deletion syndrome (ORPHA:567, occasional)
- SECISBP2: Short stature-delayed bone age due to thyroid hormone metabolism deficiency (ORPHA:171706, occasional)
- SEMA3A (semaphorin 3A): Kallmann syndrome (ORPHA:478, occasional)
- SETBP1: intellectual developmental disorder, autosomal dominant 29 (OMIM:616078, 1/6)
- SETD1A: neurodevelopmental disorder with speech impairment and dysmorphic facies (OMIM:619056, 3/15)
- SETD2 (SET domain containing 2, histone lysine methyltransferase): Luscan-Lumish syndrome (OMIM:616831)
- SH2B1: Distal 16p11.2 microdeletion syndrome (ORPHA:261222, frequent); Severe early-onset obesity-insulin resistance syndrome due to SH2B1 deficiency (ORPHA:329249, very frequent); Proximal 16p11.2 microdeletion syndrome (ORPHA:261197, occasional)
- SH3KBP1: immunodeficiency 61 (OMIM:300310, 2/2)
- SHOX: SHOX-related short stature (ORPHA:314795, frequent)
- SIM1: Obesity due to SIM1 deficiency (ORPHA:369873, very frequent); 6q16 microdeletion syndrome (ORPHA:171829, very frequent); SIM1-related Prader-Willi-like syndrome (ORPHA:398079, very frequent)
- SIN3A: chromosome 15q24 deletion syndrome (OMIM:613406, 1/1); 15q24 microdeletion syndrome (ORPHA:94065, occasional)
- SKI: 1p36 deletion syndrome (ORPHA:1606, occasional)
- SLC10A7: short stature, amelogenesis imperfecta, and skeletal dysplasia with scoliosis (OMIM:618363, very rare)
- SLC25A4 (solute carrier family 25 member 4): mitochondrial DNA depletion syndrome 12B (cardiomyopathic type), autosomal recessive (OMIM:615418, 1/1)
- SMAD4 (SMAD family member 4): Myhre syndrome (OMIM:139210, 5/8)
- SMARCB1: Meningioma (ORPHA:2495, occasional)
- SMARCE1: Meningioma (ORPHA:2495, occasional)
- SMO (smoothened, frizzled class receptor): Meningioma (ORPHA:2495, occasional)
- SNHG14: Prader-Willi syndrome (OMIM:176270, 85/180)
- SNORD115-1: Prader-Willi syndrome (OMIM:176270, 85/180)
- SNORD116-1: Prader-Willi syndrome (OMIM:176270, 85/180)
- SNRPN: Prader-Willi syndrome due to maternal uniparental disomy of chromosome 15 (ORPHA:98754, very frequent); Prader-Willi syndrome due to paternal deletion of 15q11q13 type 2 (ORPHA:177904, very frequent); Prader-Willi syndrome due to paternal deletion of 15q11q13 type 1 (ORPHA:177901, very frequent); 3 more
- SOX10: Kallmann syndrome (ORPHA:478, occasional)
- SOX2: Septo-optic dysplasia spectrum (ORPHA:3157, occasional)
- SOX3: Septo-optic dysplasia spectrum (ORPHA:3157, occasional)
- SPEN: 1p36 deletion syndrome (ORPHA:1606, occasional); Radio-Tartaglia syndrome (OMIM:619312, 2/32)
- SPG11: Autosomal recessive spastic paraplegia type 11 (ORPHA:2822, occasional); hereditary spastic paraplegia 11 (OMIM:604360)
- SPRY4: Kallmann syndrome (ORPHA:478, occasional)
- SPTBN1: developmental delay, impaired speech, and behavioral abnormalities (OMIM:619475, 1/29)
- SRRM2: intellectual developmental disorder, autosomal dominant 72 (OMIM:620439, 7/22)
- SRY: 45,X/46,XY mixed gonadal dysgenesis (ORPHA:1772, occasional)
- STEEP1: intellectual developmental disorder, X-linked 107 (OMIM:301013, 1/6)
- STX16: pseudohypoparathyroidism type 1B (OMIM:603233, occasional)
- STX1A: Williams syndrome (ORPHA:904, frequent)
- SUFU: Meningioma (ORPHA:2495, occasional)
- SUPT16H: 14q11.2 microduplication syndrome (ORPHA:261229, frequent)
- SYNE1: Autosomal dominant Emery-Dreifuss muscular dystrophy (ORPHA:98853, occasional)
- SYNE2: Autosomal dominant Emery-Dreifuss muscular dystrophy (ORPHA:98853, occasional)
- TACR3: Kallmann syndrome (ORPHA:478, occasional)
- TAF1: X-linked intellectual disability-global development delay-facial dysmorphism-sacral caudal remnant syndrome (ORPHA:480907, occasional)
- TBL2: Williams syndrome (ORPHA:904, frequent)
- TBX1: DiGeorge syndrome (OMIM:188400, 27/78); 22q11.2 deletion syndrome (ORPHA:567, occasional)
- TBX3: Ulnar-mammary syndrome (ORPHA:3138, frequent); ulnar-mammary syndrome (OMIM:181450)
- TCF20: developmental delay with variable intellectual impairment and behavioral abnormalities (OMIM:618430, very rare)
- TERT: Meningioma (ORPHA:2495, occasional)
- TFE3: intellectual developmental disorder, X-linked, syndromic, with pigmentary mosaicism and coarse facies (OMIM:301066, 1/2)
- TMEM216: retinitis pigmentosa 98 (OMIM:620996, 1/61)
- TMEM270: Williams syndrome (ORPHA:904, frequent)
- TMEM43: Autosomal dominant Emery-Dreifuss muscular dystrophy (ORPHA:98853, occasional)
- TMEM67: Bardet-Biedl syndrome 14 (OMIM:615991, 1/1)
- TMLHE: epsilon-trimethyllysine hydroxylase deficiency (OMIM:300872, 2/2)
- TNFSF4: Narcolepsy type 1 (ORPHA:2073, occasional)
- TOGARAM1: Joubert syndrome 37 (OMIM:619185, 1/5)
- TRA2B: Ramond-Elliott neurodevelopmental syndrome (OMIM:621421, 1/1)
- TRAF7: Meningioma (ORPHA:2495, occasional)
- TRAPPC9: Intellectual disability-obesity-brain malformations-facial dysmorphism syndrome (ORPHA:352530, very frequent)
- TRIM32: Bardet-Biedl syndrome (ORPHA:110, very frequent); Bardet-Biedl syndrome 11 (OMIM:615988)
- TRIP12: Clark-Baraitser syndrome (OMIM:617752, 6/18)
- TTC8 (tetratricopeptide repeat domain 8): Bardet-Biedl syndrome (ORPHA:110, very frequent); Bardet-Biedl syndrome 8 (OMIM:615985, 8/8)
- TUB: retinal dystrophy and obesity (OMIM:616188, 1/1)
- UBE3A: Angelman syndrome (OMIM:105830); Angelman syndrome due to maternal 15q11q13 deletion (ORPHA:98794, frequent); Angelman syndrome due to a point mutation (ORPHA:411511, frequent); 1 more
- UBE3C: neurodevelopmental disorder with absent speech and movement and behavioral abnormalities (OMIM:620270, 2/3)
- UBE4B: 1p36 deletion syndrome (ORPHA:1606, occasional)
- UCP3 (uncoupling protein 3): inherited obesity (OMIM:601665)
- UFD1: 22q11.2 deletion syndrome (ORPHA:567, occasional)
- USP8: ACTH-secreting pituitary adenoma (OMIM:219090)
- VPS13B: Cohen syndrome (ORPHA:193, frequent)
- VPS37D: Williams syndrome (ORPHA:904, frequent)
- WAC (WW domain containing adaptor with coiled-coil): Facial dysmorphism-developmental delay-behavioral abnormalities syndrome due to WAC point mutation (ORPHA:466950, occasional)
- WDPCP: Bardet-Biedl syndrome (ORPHA:110, very frequent)
- WDR11 (WD repeat domain 11): Kallmann syndrome (ORPHA:478, occasional)
- WNT4: Müllerian aplasia and hyperandrogenism (ORPHA:247768, frequent)
- WT1 (WT1 transcription factor): WAGR syndrome (OMIM:194072, 4/20); WAGR syndrome (ORPHA:893, occasional)
- ZNF365: Narcolepsy type 1 (ORPHA:2073, occasional)
- ZNF711: intellectual developmental disorder, X-linked 97 (OMIM:300803, 4/11)

Genes in whose patients this phenotype was looked for and not seen (4):
- ABCC8 : maturity-onset diabetes of the young type 12 (OMIM:621196, 0/2)
- PNPLA6 : Oliver-McFarlane syndrome (OMIM:275400, 0/6)
- SETD2 : Rabin-Pappas syndrome (OMIM:620155, 0/12)
- TTC8 : retinitis pigmentosa 51 (OMIM:613464, 0/4)

Further genes annotated to more specific terms (42):
ARMC5, ZPR1, PRKAR1A, XYLT1, CFAP410, BLM, NR3C1, USP48, IGF1R, RAD21, TBC1D7, RNU5B-1, NKAP, FMR1, PCNT, BRD4, GHR, LIPE, DYRK1B, SMC1A, GJA8, SMC3, IGF1, RNPC3, INPP5E,
HDAC8, GJA5, SRSF1, BPTF, MAU2, PDE11A, TP53, PHLDB1, NIPBL, XRCC4, UNC13A, ZBTB20, SLC7A7, CDH23, CNNM2, THOC2, KDM1A
